Relations of Homo sapiens SAMD12 in curated interaction databases, through Pathway Commons

SAMD12 interacts with ANXA2 (BioGRID) [PMID 31406141]; ARG1 (BioGRID) [PMID 31406141]; DCD (BioGRID) [PMID 31406141]; FLG (BioGRID) [PMID 31406141]; FLNA (BioGRID) [PMID 31406141]; HNRNPL (BioGRID) [PMID 28611215]; HRNR (BioGRID) [PMID 31406141]; NPM1 (BioGRID) [PMID 31406141]; RARA (BioGRID) [PMID 31406141]; RPLP0 (BioGRID) [PMID 31406141]; TPGS1 (BioGRID) [PMID 33961781]; USP20 (BioGRID) [PMID 32296183].